# RNA strand annealing activity

Organism: Saccharomyces cerevisiae S288C
Source: Gene Ontology annotations
Aspect: molecular function
Evidence codes: IBA biological aspect of ancestor; IDA direct assay

An activity that facilitates the formation of a complementary double-stranded RNA molecule.

Genes annotated directly (4):
- LOC1 (Loc1p): enables, IDA PMID:39558160
- MSS116 (ATP-dependent RNA helicase): enables, IDA PMID:17081564
- DED1 (DEAD-box ATP-dependent RNA helicase DED1): enables, IDA PMID:16216083
- TIF3 (Tif3p): enables, IDA PMID:7543843; IBA

Identifier: GO:0033592
Parent terms: is a single-stranded RNA binding; is a catalytic activity, acting on RNA; is a annealing activity
